# impotence

Organism: Xenopus tropicalis
Source: Alliance of Genome Resources disease annotations
Evidence codes: IEA electronic annotation

A sexual dysfunction that is characterized by persistent or recurrent inability to achieve or to maintain an erection during sexual activity.

Associated genes (39):
- fabp4 (fatty acid binding protein 4, adipocyte): marker via orthology, IEA based on Fabp4 (Rno)
- dynll1 (dynein light chain LC8-type 1): implicated via orthology, IEA based on Dynll1 (Rno)
- hdac3 (histone deacetylase 3): marker via orthology, IEA based on Hdac3 (Rno)
- nos2 (nitric oxide synthase 2): marker via orthology, IEA based on Nos2 (Rno)
- LOC100489852 (P2Y purinoceptor 2): implicated via orthology, IEA based on P2ry2 (Rno)
- fabp5 (fatty acid-binding protein 5): marker via orthology, IEA based on Fabp4 (Rno)
- tgfb1 (transforming growth factor beta 1): marker via orthology, IEA based on Tgfb1 (Rno)
- tnf (tumor necrosis factor): marker via orthology, IEA based on Tnf (Rno)
- hdac4 (histone deacetylase 4): marker via orthology, IEA based on HDAC4 (Hsa)
- kdr (kinase insert domain receptor): marker via orthology, IEA based on Kdr (Rno)
- xrcc1 (X-ray repair complementing defective repair in Chinese hamster cells 1): implicated via orthology, IEA based on XRCC1 (Hsa)
- nos1 (nitric oxide synthase 1): implicated via orthology, IEA based on Nos1 (Rno)
- ednra (endothelin receptor type A): marker via orthology, IEA based on Ednra (Rno)
- pde5a (phosphodiesterase 5A): implicated via orthology, IEA based on Pde5a (Rno)
- thbd (thrombomodulin): marker via orthology, IEA based on THBD (Hsa)
- nos3 (nitric oxide synthase 3): marker via orthology, IEA based on Nos3 (Rno)
- bcl2l1 (BCL2 like 1): implicated via orthology, IEA based on Bcl2l1 (Rno)
- agt (angiotensinogen): implicated via orthology, IEA based on Agt (Rno)
- edn1 (endothelin 1): marker via orthology, IEA based on Edn1 (Rno)
- ccnd2 (cyclin D2): marker via orthology, IEA based on Ccnd2 (Rno)
- il6 (interleukin 6): implicated via orthology, IEA based on Il6 (Rno)
- sirt1 (sirtuin 1): marker via orthology, IEA based on Sirt1 (Rno)
- adamtsl2 (ADAMTS like 2): implicated via orthology, IEA based on Adamtsl2 (Mmu)
- cnr1 (cannabinoid receptor 1 (brain)): implicated via orthology, IEA based on Cnr1 (Rno)
- prkg1 (protein kinase cGMP-dependent 1): marker via orthology, IEA based on Prkg1 (Rno)
- LOC100497748 (thrombomodulin): marker via orthology, IEA based on THBD (Hsa)
- bax (BCL2-associated X protein): marker via orthology, IEA based on Bax (Rno)
- fgf2 (fibroblast growth factor 2): implicated via orthology, IEA based on FGF2 (Hsa)
- gja1 (gap junction protein alpha 1): marker via orthology, IEA based on Gja1 (Rno)
- akt1 (AKT serine/threonine kinase 1): implicated via orthology, IEA based on Akt1 (Rno)
- bcl2 (B-cell CLL/lymphoma 2): implicated via orthology, IEA based on Bcl2 (Rno)
- bad (BCL2 associated agonist of cell death): implicated via orthology, IEA based on Bad (Rno)
- pmp2 (peripheral myelin protein 2): marker via orthology, IEA based on Fabp4 (Rno)
- mcam (melanoma cell adhesion molecule): marker via orthology, IEA based on Mcam (Rno)
- LOC116406441 (P2Y purinoceptor 2-like): implicated via orthology, IEA based on P2ry2 (Rno)
- p2ry1 (purinergic receptor P2Y, G-protein coupled, 1): implicated via orthology, IEA based on P2ry1 (Rno)
- ccnd1 (cyclin D1): marker via orthology, IEA based on Ccnd1 (Rno)
- cfl1 (cofilin 1 (non-muscle)): marker via orthology, IEA based on Cfl1 (Rno)
- casp3.2 (caspase 3, gene 2): marker via orthology, IEA based on Casp3 (Rno)

Further genes annotated to more specific terms (1):
tgfbr2

Identifier: DOID:1875
Synonyms: erectile dysfunction; male impotence; male sexual impotence; sexual impotence
Parent terms: is a sexual dysfunction
Child terms with annotated genes: vasculogenic impotence (2)
